regulation of blood vessel branching
Rattus norvegicus, Gene Ontology annotations

Any process that modulates the frequency, rate or extent of blood vessel branching.

Identifier: GO:1905553
Synonyms: regulation of branching involved in blood vessel morphogenesis
Parent terms: is a regulation of angiogenesis; is a regulation of morphogenesis of a branching structure; is a regulation of morphogenesis of an epithelium
Regulates: regulates branching involved in blood vessel morphogenesis
Child terms with annotated genes: negative regulation of blood vessel branching (1); positive regulation of blood vessel branching (6)
Aspect: biological process
Evidence codes: ISO sequence orthology

Genes annotated directly (1):
- Fkbpl (FKBP prolyl isomerase like): acts upstream of or within, ISO

Further genes annotated to more specific terms (7):
Abl1, Ctnnb1, Ctnnd1, Fgf2, Mdk, Sirt6, Vegfa
